Gene list: GOBP_NEGATIVE_REGULATION_OF_PROTEIN_POLYUBIQUITINATION
Species: Homo sapiens
Database: MSigDB 2026.2.Hs, GO biological process
Description: negative regulation of protein polyubiquitination
Exact source: GO:1902915

Members (9):
TRIM44, GPS2, STK33, MIR138-1, TTC36, PLAA, PARP10, CEP63, PPIA
